Gene set: PPP2R1B
Species: Homo sapiens
Database: Enrichr library BioPlex 2017
Set type: proteins that physically interact with the named protein or belong to its complex
Resource: http://bioplex.hms.harvard.edu/

Genes (24):
- CDCA4 (cell division cycle associated 4)
- FAM43A (family with sequence similarity 43 member A)
- FOXD4 (forkhead box D4)
- FOXS1 (forkhead box S1)
- IER2 (immediate early response 2)
- NCAPD3 (non-SMC condensin II complex subunit D3)
- PPP2CB (protein phosphatase 2 catalytic subunit beta)
- PPP2R2C (protein phosphatase 2 regulatory subunit Bgamma)
- PPP2R2D (protein phosphatase 2 regulatory subunit Bdelta)
- PPP2R3A (protein phosphatase 2 regulatory subunit B''alpha)
- PRR14 (proline rich 14)
- PTPDC1 (protein tyrosine phosphatase domain containing 1)
- SERTAD4 (SERTA domain containing 4)
- SGO2 (shugoshin 2)
- TAFA3 (TAFA chemokine like family member 3)
- TBCCD1 (TBCC domain containing 1)
- TRAF3IP3 (TRAF3 interacting protein 3)
- TRIM35 (tripartite motif containing 35)
- WNT3A (Wnt family member 3A)
- ZNF114 (zinc finger protein 114)
- ZNF219 (zinc finger protein 219)
- ZNF331 (zinc finger protein 331)
- ZNF550 (zinc finger protein 550)
- ZNF785 (zinc finger protein 785)
